# PMC9068925-41419 2022 Article 4853.nxml--DUB ZUP1

Organism: Homo sapiens
Source: Enrichr library Rummagene transcription factors
Set type: gene sets mined from supplementary tables of open-access papers
Resource: https://rummagene.com/

Genes (13):
USP11, USP30, USP13, UCHL1, USP8, USP4, USP10, USP5, USP7, USP2, USP1, USP14, OTUB2

Study: PMC9068925
